Compound: 3,3',5,5'-TETRABROMOBISPHENOL A
Species: Homo sapiens
Database: DGIdb

Targets (14):
- ALOX15 (arachidonate 15-lipoxygenase): DTC
- AR (androgen receptor): DTC
- BAZ2B (bromodomain adjacent to zinc finger domain 2B): DTC
- CYP3A4 (cytochrome P450 family 3 subfamily A member 4): DTC
- ESR1 (estrogen receptor 1): DTC
- HSD17B10 (hydroxysteroid 17-beta dehydrogenase 10): DTC
- KDM4A (lysine demethylase 4A): DTC
- NFE2L2 (NFE2 like bZIP transcription factor 2): DTC
- NR1H4 (nuclear receptor subfamily 1 group H member 4): DTC
- NR3C1 (nuclear receptor subfamily 3 group C member 1): DTC
- PLK1 (polo like kinase 1): DTC
- PPARG (peroxisome proliferator activated receptor gamma): DTC
- RECQL (RecQ like helicase): DTC
- TP53 (tumor protein p53): DTC
